# PMC3249400__F2

Organism: Homo sapiens
Source: Harmonizome dataset PFOCR Pathway Figure Associations 2024
Set type: pathway
Association: protein-pathway associations extracted from figures in published literature
Measurement: association by literature curation

AMP-activated protein kinase (AMPK) signaling pathway coordinates cell growth, autophagy, & metabolism (Pathway Figure Optical Character Recognition, )

Genes (15):
TSC2, FNIP1, MTOR, ATG13, RHEB, NF1, ULK1, TSC1, FLCN, PTEN, FYN, TAB1, TAB2, ATM, PDK1

Study: PMC3249400
Link: https://pfocr.wikipathways.org/figures/PMC3249400__F2.html
